Organism: Homo sapiens
Source: miEAA, NPInter mature

microRNAs (87):
- hsa-miR-101-3p
- hsa-miR-10a-3p
- hsa-miR-1179
- hsa-miR-1205
- hsa-miR-1252-5p
- hsa-miR-1271-5p
- hsa-miR-1272
- hsa-miR-1278
- hsa-miR-1279
- hsa-miR-1284
- hsa-miR-1286
- hsa-miR-129-2-3p
- hsa-miR-130a-3p
- hsa-miR-135a-5p
- hsa-miR-135b-3p
- hsa-miR-137-3p
- hsa-miR-138-2-3p
- hsa-miR-15b-3p
- hsa-miR-16-1-3p
- hsa-miR-182-3p
- hsa-miR-183-3p
- hsa-miR-19a-3p
- hsa-miR-19b-1-5p
- hsa-miR-202-3p
- hsa-miR-203a-3p
- hsa-miR-205-3p
- hsa-miR-2115-3p
- hsa-miR-216b-5p
- hsa-miR-218-1-3p
- hsa-miR-222-3p
- hsa-miR-223-3p
- hsa-miR-23a-3p
- hsa-miR-23b-3p
- hsa-miR-23c
- hsa-miR-25-3p
- hsa-miR-297
- hsa-miR-300
- hsa-miR-3123
- hsa-miR-3127-5p
- hsa-miR-3128
- hsa-miR-3145-3p
- hsa-miR-3149
- hsa-miR-3185
- hsa-miR-3187-3p
- hsa-miR-32-3p
- hsa-miR-323a-3p
- hsa-miR-324-3p
- hsa-miR-325
- hsa-miR-329-3p
- hsa-miR-338-3p
- hsa-miR-340-3p
- hsa-miR-362-3p
- hsa-miR-363-3p
- hsa-miR-367-3p
- hsa-miR-376c-3p
- hsa-miR-377-3p
- hsa-miR-378c
- hsa-miR-381-3p
- hsa-miR-411-3p
- hsa-miR-4282
- hsa-miR-4310
- hsa-miR-450b-3p
- hsa-miR-452-3p
- hsa-miR-466
- hsa-miR-493-3p
- hsa-miR-499a-3p
- hsa-miR-513a-3p
- hsa-miR-548s
- hsa-miR-567
- hsa-miR-576-3p
- hsa-miR-578
- hsa-miR-588
- hsa-miR-590-3p
- hsa-miR-593-3p
- hsa-miR-603
- hsa-miR-625-3p
- hsa-miR-628-3p
- hsa-miR-664a-3p
- hsa-miR-668-3p
- hsa-miR-675-3p
- hsa-miR-770-5p
- hsa-miR-873-5p
- hsa-miR-875-3p
- hsa-miR-92a-1-5p
- hsa-miR-92b-3p
- hsa-miR-942-5p
- hsa-miR-96-3p

microRNA set: ANO4
